Organism: Homo sapiens
Source: Human Phenotype Ontology gene annotations

Genes with this phenotype in their diseases (2):
- DNM1L (dynamin 1L): encephalopathy, lethal, due to defective mitochondrial peroxisomal fission 1 (OMIM:614388, 1/2)
- PEX26 (peroxisomal biogenesis factor 26): peroxisome biogenesis disorder 7A (Zellweger) (OMIM:614872, 1/1)

Phenotype: Elevated circulating hexacosanoic acid concentration
The concentration of hexacosanoic acid (a C26 straight-chain saturated fatty acid) in the blood circulation is above the upper limit of normal.
Identifier: HP:0034298
Synonyms: Elevated circulating cerotic acid concentration; Elevated hexacosanoic acid concentration; Elevated hexacosanoic acid level; Elevated hexacosanoic acid level in blood; Increased hexacosanoic acid concentration; Increased hexacosanoic acid level
Parent terms: is a Abnormal circulating fatty acid anion concentration; is a Increased circulating very long-chain fatty acid concentration
